# 4'-METHOXYFLAVONE

Organism: Homo sapiens
Source: DGIdb

Targets (8):
- CYP3A4 (cytochrome P450 family 3 subfamily A member 4): DTC
- NLRP3 (NLR family pyrin domain containing 3): DTC
- RAB9A (RAB9A, member RAS oncogene family): DTC
- NPC1 (NPC intracellular cholesterol transporter 1): DTC
- SMN1 (survival of motor neuron 1, telomeric): DTC
- HSD17B10 (hydroxysteroid 17-beta dehydrogenase 10): DTC
- ATAD5 (ATPase family AAA domain containing 5): DTC
- SMN2 (survival of motor neuron 2, centromeric): DTC
